# female breast carcinoma

Organism: Xenopus laevis
Source: Alliance of Genome Resources disease annotations
Evidence codes: IEA electronic annotation

A breast carcinoma that is manifested in the female breast.

Associated genes (2):
- fgfr2.S (fibroblast growth factor receptor 2 S homeolog): implicated via orthology, IEA based on FGFR2 (Hsa)
- fgfr2.L (fibroblast growth factor receptor 2 L homeolog): implicated via orthology, IEA based on FGFR2 (Hsa)

Identifier: DOID:7843
Synonyms: carcinoma of female breast; mammary carcinoma of female breast
Parent terms: is a female breast cancer; is a breast carcinoma
